# intracellular signal transduction (GO:0035556) (part 1 of 2)

Organism: Homo sapiens
Source: miEAA, GO Annotations indirect mature

microRNAs (2016):
hsa-let-7a-2-3p, hsa-let-7a-3p, hsa-let-7a-5p, hsa-let-7b-3p, hsa-let-7b-5p, hsa-let-7c-3p, hsa-let-7c-5p, hsa-let-7d-5p, hsa-let-7e-5p, hsa-let-7f-1-3p, hsa-let-7f-2-3p, hsa-let-7f-5p, hsa-let-7g-3p, hsa-let-7g-5p, hsa-let-7i-5p, hsa-miR-1-3p, hsa-miR-1-5p, hsa-miR-100-3p, hsa-miR-100-5p, hsa-miR-101-3p, hsa-miR-101-5p, hsa-miR-103a-3p, hsa-miR-105-5p, hsa-miR-106a-3p, hsa-miR-106a-5p,
hsa-miR-106b-3p, hsa-miR-106b-5p, hsa-miR-107, hsa-miR-10a-3p, hsa-miR-10a-5p, hsa-miR-10b-3p, hsa-miR-10b-5p, hsa-miR-1178-3p, hsa-miR-1178-5p, hsa-miR-1180-3p, hsa-miR-1180-5p, hsa-miR-1182, hsa-miR-1183, hsa-miR-1184, hsa-miR-1185-1-3p, hsa-miR-1185-2-3p, hsa-miR-1185-5p, hsa-miR-1197, hsa-miR-1200, hsa-miR-1202, hsa-miR-1205, hsa-miR-1206, hsa-miR-1207-3p, hsa-miR-1207-5p, hsa-miR-1208,
hsa-miR-122-5p, hsa-miR-1224-3p, hsa-miR-1224-5p, hsa-miR-1225-3p, hsa-miR-1226-3p, hsa-miR-1227-3p, hsa-miR-1228-3p, hsa-miR-1229-3p, hsa-miR-122b-3p, hsa-miR-122b-5p, hsa-miR-1231, hsa-miR-1233-3p, hsa-miR-1233-5p, hsa-miR-1234-3p, hsa-miR-1236-3p, hsa-miR-1236-5p, hsa-miR-1237-3p, hsa-miR-1237-5p, hsa-miR-1238-3p, hsa-miR-124-3p, hsa-miR-1244, hsa-miR-1245a, hsa-miR-1245b-3p, hsa-miR-1245b-5p, hsa-miR-1246,
hsa-miR-1247-3p, hsa-miR-1248, hsa-miR-1249-3p, hsa-miR-1249-5p, hsa-miR-1250-3p, hsa-miR-1251-3p, hsa-miR-1251-5p, hsa-miR-1252-3p, hsa-miR-1252-5p, hsa-miR-1253, hsa-miR-1255a, hsa-miR-1255b-5p, hsa-miR-1256, hsa-miR-1257, hsa-miR-125a-3p, hsa-miR-125a-5p, hsa-miR-125b-2-3p, hsa-miR-125b-5p, hsa-miR-126-3p, hsa-miR-126-5p, hsa-miR-1260a, hsa-miR-1260b, hsa-miR-1261, hsa-miR-1262, hsa-miR-1264,
hsa-miR-1266-3p, hsa-miR-1267, hsa-miR-1268a, hsa-miR-1268b, hsa-miR-1269a, hsa-miR-1269b, hsa-miR-127-3p, hsa-miR-127-5p, hsa-miR-1270, hsa-miR-1271-5p, hsa-miR-1273h-3p, hsa-miR-1273h-5p, hsa-miR-1275, hsa-miR-1276, hsa-miR-1277-5p, hsa-miR-1278, hsa-miR-1279, hsa-miR-128-3p, hsa-miR-1283, hsa-miR-1284, hsa-miR-1285-3p, hsa-miR-1285-5p, hsa-miR-1286, hsa-miR-1287-3p, hsa-miR-1288-3p,
hsa-miR-1288-5p, hsa-miR-1289, hsa-miR-129-1-3p, hsa-miR-129-2-3p, hsa-miR-129-5p, hsa-miR-1291, hsa-miR-1293, hsa-miR-1294, hsa-miR-1295b-3p, hsa-miR-1296-3p, hsa-miR-1296-5p, hsa-miR-1297, hsa-miR-1298-3p, hsa-miR-1298-5p, hsa-miR-1299, hsa-miR-1301-3p, hsa-miR-1301-5p, hsa-miR-1302, hsa-miR-1303, hsa-miR-1304-3p, hsa-miR-1304-5p, hsa-miR-1305, hsa-miR-1306-5p, hsa-miR-1307-3p, hsa-miR-130a-3p,
hsa-miR-130b-3p, hsa-miR-130b-5p, hsa-miR-132-3p, hsa-miR-1321, hsa-miR-1322, hsa-miR-1323, hsa-miR-1324, hsa-miR-133a-3p, hsa-miR-133b, hsa-miR-134-3p, hsa-miR-134-5p, hsa-miR-1343-3p, hsa-miR-1343-5p, hsa-miR-135a-3p, hsa-miR-135a-5p, hsa-miR-135b-3p, hsa-miR-135b-5p, hsa-miR-136-3p, hsa-miR-136-5p, hsa-miR-137-3p, hsa-miR-138-1-3p, hsa-miR-138-5p, hsa-miR-139-3p, hsa-miR-139-5p, hsa-miR-140-3p,
hsa-miR-140-5p, hsa-miR-141-3p, hsa-miR-141-5p, hsa-miR-142-3p, hsa-miR-142-5p, hsa-miR-143-3p, hsa-miR-143-5p, hsa-miR-144-3p, hsa-miR-144-5p, hsa-miR-145-3p, hsa-miR-145-5p, hsa-miR-1468-3p, hsa-miR-1468-5p, hsa-miR-146a-3p, hsa-miR-146a-5p, hsa-miR-146b-3p, hsa-miR-146b-5p, hsa-miR-1470, hsa-miR-148a-3p, hsa-miR-148a-5p, hsa-miR-148b-3p, hsa-miR-149-3p, hsa-miR-149-5p, hsa-miR-150-3p, hsa-miR-150-5p,
hsa-miR-151a-3p, hsa-miR-151a-5p, hsa-miR-151b, hsa-miR-152-3p, hsa-miR-152-5p, hsa-miR-153-3p, hsa-miR-153-5p, hsa-miR-1537-5p, hsa-miR-1538, hsa-miR-1539, hsa-miR-154-3p, hsa-miR-154-5p, hsa-miR-155-3p, hsa-miR-155-5p, hsa-miR-1587, hsa-miR-15a-5p, hsa-miR-15b-5p, hsa-miR-16-1-3p, hsa-miR-16-2-3p, hsa-miR-16-5p, hsa-miR-17-3p, hsa-miR-17-5p, hsa-miR-181a-2-3p, hsa-miR-181a-3p, hsa-miR-181a-5p,
hsa-miR-181b-2-3p, hsa-miR-181b-3p, hsa-miR-181b-5p, hsa-miR-181c-5p, hsa-miR-181d-5p, hsa-miR-182-3p, hsa-miR-182-5p, hsa-miR-1825, hsa-miR-1827, hsa-miR-183-3p, hsa-miR-183-5p, hsa-miR-184, hsa-miR-185-3p, hsa-miR-185-5p, hsa-miR-186-3p, hsa-miR-186-5p, hsa-miR-188-3p, hsa-miR-188-5p, hsa-miR-18a-3p, hsa-miR-18a-5p, hsa-miR-18b-3p, hsa-miR-18b-5p, hsa-miR-1908-5p, hsa-miR-1909-3p, hsa-miR-1909-5p,
hsa-miR-190a-3p, hsa-miR-190a-5p, hsa-miR-190b-5p, hsa-miR-1910-3p, hsa-miR-1910-5p, hsa-miR-1911-3p, hsa-miR-1913, hsa-miR-1914-3p, hsa-miR-1915-3p, hsa-miR-192-3p, hsa-miR-192-5p, hsa-miR-193a-3p, hsa-miR-193a-5p, hsa-miR-193b-3p, hsa-miR-193b-5p, hsa-miR-194-3p, hsa-miR-194-5p, hsa-miR-195-3p, hsa-miR-195-5p, hsa-miR-196a-3p, hsa-miR-196a-5p, hsa-miR-196b-5p, hsa-miR-197-3p, hsa-miR-1972, hsa-miR-1976,
hsa-miR-198, hsa-miR-199a-3p, hsa-miR-199a-5p, hsa-miR-199b-3p, hsa-miR-199b-5p, hsa-miR-19a-3p, hsa-miR-19a-5p, hsa-miR-19b-1-5p, hsa-miR-19b-2-5p, hsa-miR-19b-3p, hsa-miR-200a-3p, hsa-miR-200b-3p, hsa-miR-200c-3p, hsa-miR-200c-5p, hsa-miR-202-3p, hsa-miR-202-5p, hsa-miR-203a-3p, hsa-miR-203a-5p, hsa-miR-203b-3p, hsa-miR-203b-5p, hsa-miR-204-3p, hsa-miR-204-5p, hsa-miR-205-3p, hsa-miR-205-5p, hsa-miR-2052,
hsa-miR-2053, hsa-miR-2054, hsa-miR-206, hsa-miR-208a-3p, hsa-miR-208b-3p, hsa-miR-20a-5p, hsa-miR-20b-5p, hsa-miR-21-3p, hsa-miR-21-5p, hsa-miR-210-3p, hsa-miR-211-3p, hsa-miR-211-5p, hsa-miR-2110, hsa-miR-2114-3p, hsa-miR-2114-5p, hsa-miR-2115-3p, hsa-miR-2115-5p, hsa-miR-2116-3p, hsa-miR-2116-5p, hsa-miR-2117, hsa-miR-212-3p, hsa-miR-212-5p, hsa-miR-214-3p, hsa-miR-214-5p, hsa-miR-215-3p,
hsa-miR-215-5p, hsa-miR-216a-3p, hsa-miR-216a-5p, hsa-miR-216b-3p, hsa-miR-216b-5p, hsa-miR-218-1-3p, hsa-miR-218-5p, hsa-miR-219a-5p, hsa-miR-219b-3p, hsa-miR-22-3p, hsa-miR-22-5p, hsa-miR-221-3p, hsa-miR-222-3p, hsa-miR-222-5p, hsa-miR-223-3p, hsa-miR-223-5p, hsa-miR-224-5p, hsa-miR-2276-3p, hsa-miR-2276-5p, hsa-miR-2278, hsa-miR-2392, hsa-miR-23a-3p, hsa-miR-23a-5p, hsa-miR-23b-3p, hsa-miR-23b-5p,
hsa-miR-24-1-5p, hsa-miR-24-2-5p, hsa-miR-24-3p, hsa-miR-2467-3p, hsa-miR-2467-5p, hsa-miR-25-3p, hsa-miR-25-5p, hsa-miR-2681-5p, hsa-miR-2682-3p, hsa-miR-2682-5p, hsa-miR-26a-1-3p, hsa-miR-26a-2-3p, hsa-miR-26a-5p, hsa-miR-26b-3p, hsa-miR-26b-5p, hsa-miR-27a-3p, hsa-miR-27a-5p, hsa-miR-27b-3p, hsa-miR-27b-5p, hsa-miR-28-5p, hsa-miR-2861, hsa-miR-296-3p, hsa-miR-296-5p, hsa-miR-297, hsa-miR-298,
hsa-miR-299-3p, hsa-miR-29a-3p, hsa-miR-29a-5p, hsa-miR-29b-1-5p, hsa-miR-29b-2-5p, hsa-miR-29b-3p, hsa-miR-29c-3p, hsa-miR-300, hsa-miR-301a-3p, hsa-miR-301a-5p, hsa-miR-301b-3p, hsa-miR-301b-5p, hsa-miR-302a-3p, hsa-miR-302a-5p, hsa-miR-302b-3p, hsa-miR-302b-5p, hsa-miR-302c-3p, hsa-miR-302c-5p, hsa-miR-302d-3p, hsa-miR-302d-5p, hsa-miR-302e, hsa-miR-302f, hsa-miR-3064-3p, hsa-miR-3065-3p, hsa-miR-3065-5p,
hsa-miR-3074-3p, hsa-miR-3074-5p, hsa-miR-30a-3p, hsa-miR-30a-5p, hsa-miR-30b-3p, hsa-miR-30b-5p, hsa-miR-30c-1-3p, hsa-miR-30c-2-3p, hsa-miR-30c-5p, hsa-miR-30d-3p, hsa-miR-30d-5p, hsa-miR-30e-3p, hsa-miR-30e-5p, hsa-miR-31-3p, hsa-miR-31-5p, hsa-miR-3115, hsa-miR-3116, hsa-miR-3117-5p, hsa-miR-3118, hsa-miR-3119, hsa-miR-3120-3p, hsa-miR-3120-5p, hsa-miR-3121-3p, hsa-miR-3121-5p, hsa-miR-3122,
hsa-miR-3123, hsa-miR-3124-3p, hsa-miR-3125, hsa-miR-3126-3p, hsa-miR-3126-5p, hsa-miR-3127-3p, hsa-miR-3127-5p, hsa-miR-3128, hsa-miR-3129-5p, hsa-miR-3130-5p, hsa-miR-3133, hsa-miR-3134, hsa-miR-3135b, hsa-miR-3136-3p, hsa-miR-3136-5p, hsa-miR-3137, hsa-miR-3138, hsa-miR-3140-3p, hsa-miR-3140-5p, hsa-miR-3141, hsa-miR-3142, hsa-miR-3143, hsa-miR-3144-5p, hsa-miR-3145-3p, hsa-miR-3148,
hsa-miR-3149, hsa-miR-3150a-3p, hsa-miR-3150b-3p, hsa-miR-3151-3p, hsa-miR-3152-3p, hsa-miR-3152-5p, hsa-miR-3153, hsa-miR-3154, hsa-miR-3155a, hsa-miR-3155b, hsa-miR-3156-3p, hsa-miR-3156-5p, hsa-miR-3157-3p, hsa-miR-3157-5p, hsa-miR-3158-3p, hsa-miR-3158-5p, hsa-miR-3159, hsa-miR-3160-3p, hsa-miR-3160-5p, hsa-miR-3161, hsa-miR-3162-3p, hsa-miR-3163, hsa-miR-3164, hsa-miR-3165, hsa-miR-3166,
hsa-miR-3170, hsa-miR-3173-3p, hsa-miR-3173-5p, hsa-miR-3175, hsa-miR-3176, hsa-miR-3177-5p, hsa-miR-3178, hsa-miR-3179, hsa-miR-3180-5p, hsa-miR-3182, hsa-miR-3183, hsa-miR-3184-5p, hsa-miR-3185, hsa-miR-3187-3p, hsa-miR-3187-5p, hsa-miR-3188, hsa-miR-3189-3p, hsa-miR-3189-5p, hsa-miR-3190-3p, hsa-miR-3190-5p, hsa-miR-3191-3p, hsa-miR-3191-5p, hsa-miR-3192-3p, hsa-miR-3192-5p, hsa-miR-3193,
hsa-miR-3194-3p, hsa-miR-3194-5p, hsa-miR-3196, hsa-miR-3199, hsa-miR-32-3p, hsa-miR-32-5p, hsa-miR-3200-3p, hsa-miR-3202, hsa-miR-320a-3p, hsa-miR-320b, hsa-miR-320c, hsa-miR-320d, hsa-miR-323a-3p, hsa-miR-323a-5p, hsa-miR-323b-3p, hsa-miR-323b-5p, hsa-miR-324-3p, hsa-miR-324-5p, hsa-miR-325, hsa-miR-326, hsa-miR-328-3p, hsa-miR-328-5p, hsa-miR-329-3p, hsa-miR-329-5p, hsa-miR-330-3p,
hsa-miR-330-5p, hsa-miR-331-3p, hsa-miR-331-5p, hsa-miR-335-3p, hsa-miR-335-5p, hsa-miR-337-3p, hsa-miR-338-3p, hsa-miR-338-5p, hsa-miR-339-5p, hsa-miR-33a-3p, hsa-miR-33a-5p, hsa-miR-33b-3p, hsa-miR-33b-5p, hsa-miR-340-3p, hsa-miR-340-5p, hsa-miR-342-3p, hsa-miR-342-5p, hsa-miR-345-3p, hsa-miR-346, hsa-miR-34a-3p, hsa-miR-34a-5p, hsa-miR-34b-3p, hsa-miR-34b-5p, hsa-miR-34c-3p, hsa-miR-34c-5p,
hsa-miR-3529-3p, hsa-miR-3529-5p, hsa-miR-3605-3p, hsa-miR-3605-5p, hsa-miR-3606-3p, hsa-miR-3609, hsa-miR-361-3p, hsa-miR-361-5p, hsa-miR-3612, hsa-miR-3613-3p, hsa-miR-3613-5p, hsa-miR-3614-3p, hsa-miR-3614-5p, hsa-miR-3616-3p, hsa-miR-3616-5p, hsa-miR-3617-5p, hsa-miR-3619-5p, hsa-miR-362-3p, hsa-miR-3620-3p, hsa-miR-3620-5p, hsa-miR-3622a-3p, hsa-miR-3622a-5p, hsa-miR-3622b-3p, hsa-miR-3622b-5p, hsa-miR-363-3p,
hsa-miR-363-5p, hsa-miR-3646, hsa-miR-3650, hsa-miR-3651, hsa-miR-3652, hsa-miR-3654, hsa-miR-3658, hsa-miR-3659, hsa-miR-365a-3p, hsa-miR-365a-5p, hsa-miR-365b-3p, hsa-miR-365b-5p, hsa-miR-3660, hsa-miR-3661, hsa-miR-3662, hsa-miR-3663-3p, hsa-miR-3663-5p, hsa-miR-3664-3p, hsa-miR-3664-5p, hsa-miR-3665, hsa-miR-3666, hsa-miR-3667-3p, hsa-miR-3667-5p, hsa-miR-3668, hsa-miR-367-3p,
hsa-miR-367-5p, hsa-miR-3670, hsa-miR-3672, hsa-miR-3674, hsa-miR-3675-3p, hsa-miR-3675-5p, hsa-miR-3678-3p, hsa-miR-3678-5p, hsa-miR-3679-3p, hsa-miR-3679-5p, hsa-miR-3680-3p, hsa-miR-3680-5p, hsa-miR-3681-3p, hsa-miR-3682-5p, hsa-miR-3685, hsa-miR-3686, hsa-miR-3688-3p, hsa-miR-3689a-3p, hsa-miR-3689b-3p, hsa-miR-3689c, hsa-miR-3689d, hsa-miR-369-3p, hsa-miR-369-5p, hsa-miR-3690, hsa-miR-3691-3p,
hsa-miR-3691-5p, hsa-miR-3692-3p, hsa-miR-3692-5p, hsa-miR-370-3p, hsa-miR-370-5p, hsa-miR-3714, hsa-miR-371a-5p, hsa-miR-371b-3p, hsa-miR-371b-5p, hsa-miR-372-3p, hsa-miR-372-5p, hsa-miR-373-3p, hsa-miR-373-5p, hsa-miR-374a-3p, hsa-miR-374a-5p, hsa-miR-374b-3p, hsa-miR-374b-5p, hsa-miR-374c-5p, hsa-miR-375-3p, hsa-miR-376a-2-5p, hsa-miR-376a-3p, hsa-miR-376a-5p, hsa-miR-376c-3p, hsa-miR-377-3p, hsa-miR-377-5p,
hsa-miR-378a-3p, hsa-miR-378a-5p, hsa-miR-378b, hsa-miR-378c, hsa-miR-378d, hsa-miR-378e, hsa-miR-378f, hsa-miR-378g, hsa-miR-378h, hsa-miR-378i, hsa-miR-378j, hsa-miR-379-5p, hsa-miR-380-5p, hsa-miR-381-3p, hsa-miR-382-3p, hsa-miR-383-3p, hsa-miR-383-5p, hsa-miR-384, hsa-miR-3907, hsa-miR-3908, hsa-miR-3909, hsa-miR-3910, hsa-miR-3911, hsa-miR-3913-5p, hsa-miR-3915,
hsa-miR-3916, hsa-miR-3919, hsa-miR-3920, hsa-miR-3921, hsa-miR-3922-3p, hsa-miR-3922-5p, hsa-miR-3924, hsa-miR-3925-3p, hsa-miR-3925-5p, hsa-miR-3926, hsa-miR-3927-3p, hsa-miR-3927-5p, hsa-miR-3929, hsa-miR-3934-3p, hsa-miR-3934-5p, hsa-miR-3935, hsa-miR-3936, hsa-miR-3937, hsa-miR-3938, hsa-miR-3939, hsa-miR-3940-3p, hsa-miR-3940-5p, hsa-miR-3941, hsa-miR-3942-3p, hsa-miR-3942-5p,
hsa-miR-3943, hsa-miR-3944-5p, hsa-miR-3960, hsa-miR-3972, hsa-miR-3973, hsa-miR-3974, hsa-miR-3975, hsa-miR-3976, hsa-miR-3977, hsa-miR-3978, hsa-miR-409-3p, hsa-miR-409-5p, hsa-miR-410-3p, hsa-miR-411-5p, hsa-miR-412-3p, hsa-miR-421, hsa-miR-422a, hsa-miR-423-3p, hsa-miR-423-5p, hsa-miR-424-5p, hsa-miR-425-3p, hsa-miR-425-5p, hsa-miR-4251, hsa-miR-4252, hsa-miR-4253,
hsa-miR-4254, hsa-miR-4255, hsa-miR-4256, hsa-miR-4257, hsa-miR-4258, hsa-miR-4259, hsa-miR-4260, hsa-miR-4261, hsa-miR-4262, hsa-miR-4263, hsa-miR-4264, hsa-miR-4267, hsa-miR-4268, hsa-miR-4269, hsa-miR-4270, hsa-miR-4271, hsa-miR-4272, hsa-miR-4273, hsa-miR-4276, hsa-miR-4277, hsa-miR-4279, hsa-miR-4281, hsa-miR-4282, hsa-miR-4283, hsa-miR-4284,
hsa-miR-4285, hsa-miR-4286, hsa-miR-4287, hsa-miR-4288, hsa-miR-429, hsa-miR-4290, hsa-miR-4291, hsa-miR-4292, hsa-miR-4293, hsa-miR-4294, hsa-miR-4295, hsa-miR-4297, hsa-miR-4298, hsa-miR-4300, hsa-miR-4301, hsa-miR-4302, hsa-miR-4303, hsa-miR-4304, hsa-miR-4306, hsa-miR-4307, hsa-miR-4308, hsa-miR-431-5p, hsa-miR-4310, hsa-miR-4311, hsa-miR-4312,
hsa-miR-4314, hsa-miR-4315, hsa-miR-4316, hsa-miR-4319, hsa-miR-432-3p, hsa-miR-432-5p, hsa-miR-4323, hsa-miR-4324, hsa-miR-4325, hsa-miR-4326, hsa-miR-4327, hsa-miR-4328, hsa-miR-4329, hsa-miR-433-3p, hsa-miR-433-5p, hsa-miR-4330, hsa-miR-4418, hsa-miR-4420, hsa-miR-4421, hsa-miR-4422, hsa-miR-4423-3p, hsa-miR-4423-5p, hsa-miR-4424, hsa-miR-4425, hsa-miR-4426,
hsa-miR-4427, hsa-miR-4428, hsa-miR-4429, hsa-miR-4430, hsa-miR-4433a-3p, hsa-miR-4433a-5p, hsa-miR-4433b-3p, hsa-miR-4433b-5p, hsa-miR-4434, hsa-miR-4435, hsa-miR-4436a, hsa-miR-4436b-3p, hsa-miR-4436b-5p, hsa-miR-4437, hsa-miR-4438, hsa-miR-4439, hsa-miR-4440, hsa-miR-4441, hsa-miR-4443, hsa-miR-4445-5p, hsa-miR-4446-3p, hsa-miR-4446-5p, hsa-miR-4447, hsa-miR-4448, hsa-miR-4450,
hsa-miR-4451, hsa-miR-4452, hsa-miR-4454, hsa-miR-4455, hsa-miR-4457, hsa-miR-4458, hsa-miR-4460, hsa-miR-4463, hsa-miR-4464, hsa-miR-4465, hsa-miR-4467, hsa-miR-4468, hsa-miR-4469, hsa-miR-4472, hsa-miR-4476, hsa-miR-4477a, hsa-miR-4477b, hsa-miR-4478, hsa-miR-448, hsa-miR-4480, hsa-miR-4481, hsa-miR-4482-3p, hsa-miR-4482-5p, hsa-miR-4483, hsa-miR-4486,
hsa-miR-4487, hsa-miR-4488, hsa-miR-4489, hsa-miR-4490, hsa-miR-4491, hsa-miR-4492, hsa-miR-4493, hsa-miR-4494, hsa-miR-4495, hsa-miR-4496, hsa-miR-4497, hsa-miR-4498, hsa-miR-4499, hsa-miR-449a, hsa-miR-449b-3p, hsa-miR-449b-5p, hsa-miR-449c-3p, hsa-miR-449c-5p, hsa-miR-4500, hsa-miR-4502, hsa-miR-4503, hsa-miR-4504, hsa-miR-4505, hsa-miR-4506, hsa-miR-4507,
hsa-miR-4508, hsa-miR-4509, hsa-miR-450a-1-3p, hsa-miR-450a-2-3p, hsa-miR-450b-3p, hsa-miR-450b-5p, hsa-miR-4510, hsa-miR-4511, hsa-miR-4512, hsa-miR-4514, hsa-miR-4515, hsa-miR-4516, hsa-miR-4517, hsa-miR-4519, hsa-miR-451a, hsa-miR-451b, hsa-miR-452-3p, hsa-miR-452-5p, hsa-miR-4520-3p, hsa-miR-4521, hsa-miR-4522, hsa-miR-4524a-3p, hsa-miR-4524a-5p, hsa-miR-4524b-3p, hsa-miR-4524b-5p,
hsa-miR-4525, hsa-miR-4526, hsa-miR-4527, hsa-miR-4528, hsa-miR-4530, hsa-miR-4531, hsa-miR-4533, hsa-miR-4534, hsa-miR-4537, hsa-miR-4539, hsa-miR-454-3p, hsa-miR-454-5p, hsa-miR-4540, hsa-miR-455-3p, hsa-miR-455-5p, hsa-miR-4632-3p, hsa-miR-4632-5p, hsa-miR-4633-3p, hsa-miR-4634, hsa-miR-4635, hsa-miR-4636, hsa-miR-4638-3p, hsa-miR-4638-5p, hsa-miR-4639-3p, hsa-miR-4639-5p,
hsa-miR-4640-5p, hsa-miR-4641, hsa-miR-4643, hsa-miR-4644, hsa-miR-4645-3p, hsa-miR-4645-5p, hsa-miR-4646-3p, hsa-miR-4646-5p, hsa-miR-4647, hsa-miR-4648, hsa-miR-4649-3p, hsa-miR-4650-5p, hsa-miR-4651, hsa-miR-4652-3p, hsa-miR-4652-5p, hsa-miR-4653-3p, hsa-miR-4653-5p, hsa-miR-4654, hsa-miR-4657, hsa-miR-4659a-3p, hsa-miR-4659b-3p, hsa-miR-466, hsa-miR-4660, hsa-miR-4662a-3p, hsa-miR-4662a-5p,
hsa-miR-4662b, hsa-miR-4663, hsa-miR-4664-5p, hsa-miR-4665-5p, hsa-miR-4666a-3p, hsa-miR-4667-3p, hsa-miR-4667-5p, hsa-miR-4668-5p, hsa-miR-4670-3p, hsa-miR-4670-5p, hsa-miR-4671-3p, hsa-miR-4671-5p, hsa-miR-4672, hsa-miR-4673, hsa-miR-4674, hsa-miR-4675, hsa-miR-4676-3p, hsa-miR-4676-5p, hsa-miR-4677-3p, hsa-miR-4677-5p, hsa-miR-4678, hsa-miR-4680-3p, hsa-miR-4680-5p, hsa-miR-4682, hsa-miR-4683,
hsa-miR-4684-5p, hsa-miR-4685-3p, hsa-miR-4685-5p, hsa-miR-4686, hsa-miR-4687-5p, hsa-miR-4688, hsa-miR-4689, hsa-miR-4690-3p, hsa-miR-4691-3p, hsa-miR-4691-5p, hsa-miR-4692, hsa-miR-4695-3p, hsa-miR-4695-5p, hsa-miR-4696, hsa-miR-4697-3p, hsa-miR-4697-5p, hsa-miR-4698, hsa-miR-4700-3p, hsa-miR-4700-5p, hsa-miR-4701-3p, hsa-miR-4701-5p, hsa-miR-4703-3p, hsa-miR-4703-5p, hsa-miR-4704-5p, hsa-miR-4705,
hsa-miR-4706, hsa-miR-4708-5p, hsa-miR-4709-3p, hsa-miR-4709-5p, hsa-miR-4710, hsa-miR-4711-3p, hsa-miR-4712-3p, hsa-miR-4712-5p, hsa-miR-4713-5p, hsa-miR-4714-3p, hsa-miR-4714-5p, hsa-miR-4715-3p, hsa-miR-4716-5p, hsa-miR-4717-3p, hsa-miR-4718, hsa-miR-4719, hsa-miR-4720-3p, hsa-miR-4720-5p, hsa-miR-4721, hsa-miR-4722-3p, hsa-miR-4722-5p, hsa-miR-4723-3p, hsa-miR-4723-5p, hsa-miR-4724-3p, hsa-miR-4724-5p
